Organism: Sus scrofa
Source: Gene Ontology annotations
Aspect: molecular function
Evidence codes: IEA electronic annotation

Genes annotated directly (1):
- SAMHD1: enables, IEA

GO term: deoxynucleoside triphosphate hydrolase activity
Catalysis of the reaction: dNTP + H2O = 2'-deoxynucleoside + H+ + triphosphate.
Identifier: GO:0106375
Parent terms: is a triphosphoric monoester hydrolase activity
